Human papillomavirus type 25 early protein (gene: E7)
Homo sapiens, Enrichr library Virus-Host PPI P-HIPSTer 2020

Set type: human proteins that interact, or are predicted to interact, with a virus or viral protein
Resource: http://phipster.org/

Genes (32):
- VCAM1 (vascular cell adhesion molecule 1)
- EZR (ezrin)
- OOEP (oocyte expressed protein)
- BRCA1 (BRCA1 DNA repair associated)
- RAD23B (RAD23 nucleotide excision repair protein B)
- RBL1 (RB transcriptional corepressor like 1)
- RBL2 (RB transcriptional corepressor like 2)
- DPPA5 (developmental pluripotency associated 5)
- FN1 (fibronectin 1)
- MSN (moesin)
- CD8A (CD8 subunit alpha)
- TRIM28 (tripartite motif containing 28)
- UBC (ubiquitin C)
- STAT3 (signal transducer and activator of transcription 3)
- SUMO2 (small ubiquitin like modifier 2)
- VARS1 (valyl-tRNA synthetase 1)
- PFAS (phosphoribosylformylglycinamidine synthase)
- UBD (ubiquitin like modifier D)
- SQSTM1 (sequestosome 1)
- SUMO1 (small ubiquitin like modifier 1)
- STAT1 (signal transducer and activator of transcription 1)
- ARHGEF4 (Rho guanine nucleotide exchange factor 4)
- GRB2 (growth factor receptor bound protein 2)
- RB1 (RB transcriptional corepressor 1)
- EGFR (epidermal growth factor receptor)
- ITGA4 (integrin subunit alpha 4)
- ESR1 (estrogen receptor 1)
- TP53 (tumor protein p53)
- IGF2BP1 (insulin like growth factor 2 mRNA binding protein 1)
- ELAVL1 (ELAV like RNA binding protein 1)
- SRC (SRC proto-oncogene, non-receptor tyrosine kinase)
- TARS1 (threonyl-tRNA synthetase 1)
